NOP56
Homo sapiens, Enrichr library BioPlex 2017

Set type: proteins that physically interact with the named protein or belong to its complex
Resource: http://bioplex.hms.harvard.edu/

Genes (13):
CNBP FBL FMR1NB GPATCH4 INSYN2A NEUROG3 P2RX5 RBM4 RPL18 RPL37A RRS1 TNFRSF19 ZNF2
